EZH2 27304074 Chip-Seq ESCs Mouse
Mus musculus, Enrichr library ChEA 2022

Study: PMID:27304074
Set type: target genes near binding peaks of a transcription factor in ChIP experiments
Resource: https://maayanlab.cloud/chea3/

Genes (722):
Abcg4, Abtb2, Acvr2a, Adamts2, Adamts3, Adamts5, Adarb2, Adcy5, Adcy6, Adcy8, Adm, Adra1d, Adra2a, Adra2b, Adra2c, Adrb1, Aff2, Agap2, Alx1, Alx3, Alx4, Amn, Ankrd33, Ankrd33b, Apba1,
App, Arhgap31, Arhgef4, Arx, Ascl2, Bnc1, Astn2, Atoh1, Atoh8, Avpr1a, Axin2, B3gat2, B3gnt9, Barhl2, Barx1, Bcl11a, Bcl11b, Bcor, Begain, Bhlha9, Bhlhe22, Bhlhe41, Bmi1, Bmp1, Bmp3,
Bmp6, Bmp7, Bmp8b, Bst2, Bsx, C1ql1, C1ql2, C2cd4d, Cables1, Cachd1, Cacna1c, Cacna1d, Cacna1g, Cacna1h, Cacna1i, Cacna1s, Cacna2d1, Cacna2d3, Cacnb2, Caln1, Casz1, Cbln1, Cbln4, Cbx4, Cbx8,
Ccnd2, Ccnl1, Ccno, Cdh2, Cdh22, Cdh23, Cdh4, Cdk5r2, Cdk5rap2, Cdk8, Cdkn1c, Cdkn2c, Cdx2, Cebpa, Cgrrf1, Chl1, Chrdl1, Chrm3, Chst2, Chst8, Cilp2, Cimap1c, Cited1, Cited2, Cnih3,
Coch, Col12a1, Col14a1, Col27a1, Col2a1, Col4a2, Commd3, Comp, Cpne7, Crhr1, Cry1, Cryba2, Csmd1, Ctnnd2, Cttnbp2, Cxadr, Cxcr4, Cyp26a1, Cyp26b1, Cysltr1, Dab1, Dach1, Dbx1, Ddn, Dhh,
Dhx15, Dio3, Dkk2, Dlgap2, Dlk1, Dlk2, Dll1, Dll4, Dlx1, Dlx2, Dlx3, Dlx4, Dlx5, Dlx6, Dmbx1, Dmrt2, Dmrt3, Dmrta2, Dnajc22, Dok2, Dok6, Dpf3, Dpy19l1, Drd4, Dsp,
Dusp15, Dynlt3, Dysf, Ebf1, Ebf2, Ecel1, Efhd1, Efna3, Efna5, Efnb2, Egfr, Egln1, Egln3, Egr2, Egr3, Eif4e3, Elfn1, Elfn2, Elovl3, Emx1, Emx2, En1, En2, Engase, Nbl1,
Epha5, Epha7, Erbb4, Esr1, Esrp1, Esrrb, Esrrg, Esx1, Evx1, Evx2, Fam131b, Fam174b, Fam181b, Fam43b, Fam78b, Fat3, Fat4, Fbn1, Fbn2, Fbxo41, Fev, Fezf1, Fezf2, Fgf16, Fgf5,
Fgf8, Fgf9, Figla, Filip1l, Fli1, Flt1, Foxa1, Foxa2, Foxb1, Foxb2, Foxc1, Foxc2, Foxd1, Foxd2, Foxd4, Foxe3, Foxf2, Foxg1, Foxi3, Foxp2, Foxq1, Frem2, Frzb, Fst, Fstl4,
Fut4, Fzd1, Fzd8, Gabbr2, Gad1, Gal3st1, Galnt14, Galr1, Gata2, Gata3, Gata4, Gata5, Gata6, Gbx1, Gcnt1, Gcnt4, Gdf6, Gdf7, Gdnf, Gfi1, Gfra1, Gfra2, Gjc2, Glul, Gml,
Gmppa, Gnal, Gnas, Gp1bb, Gpc1, Gpc6, Gpr150, Gpr176, Gpr25, Gpr50, Gpr88, Grb10, Grhl2, Grid2, Grik3, Grin1, Grin2a, Grin2c, Grin3a, Grm4, Grm8, Gsc, Gsx1, Gsx2, Hand1,
Hand2, Hapln4, Hcn4, Hcrtr1, Hes2, Hhipl1, Hic1, Hivep2, Hlx, Hmga2, Hmx1, Hmx2, Hnf1b, Hoxa11, Hoxa13, Hoxa2, Hoxa4, Hoxa5, Hoxa7, Hoxb13, Hoxb2, Hoxb3, Hoxb4, Hoxb5, Hoxb7,
Hoxb8, Hoxb9, Hoxc10, Hoxc11, Hoxc12, Hoxc13, Hoxc6, Hoxc8, Hoxc9, Hoxd1, Hoxd10, Hoxd11, Hoxd13, Hoxd3, Hoxd8, Hoxd9, Hpse2, Hrk, Hs3st2, Hs3st5, Hs6st3, Hsbp1, Hspa2, Htr1b, Htr2c,
Htr6, Htra1, Ier5, Ifrd1, Igfbp5, Ihh, Insl3, Insm1, Insm2, Iqsec3, Irf2, Irs1, Irs4, Irx1, Irx3, Irx4, Isl1, Isl2, Islr2, Ism1, Jph1, Jph2, Jun, Kalrn, Kbtbd11,
Kcna6, Kcnc2, Kcnc4, Kcnh5, Kcnj4, Kcnk12, Kcnk13, Kcnk15, Kcnk4, Kcnk9, Kcnq5, Kcns1, Kctd1, Kctd12, Kctd8, Kif1a, Kif26a, Kif26b, Klf13, Klf14, Klhl14, Mafa, L3mbtl3, Lbx1, Lbx2,
Lef1, Lhfpl3, Lhx1, Lhx2, Lhx3, Lhx4, Lhx5, Lhx6, Lhx8, Lhx9, Limch1, Lin7a, Lmo1, Lmx1a, Lmx1b, Lrat, Lrfn5, Lrp1b, Lrrc26, Lrrc38, Lrrc4c, Lrrc7, Lrrn2, Lrrtm1, Ly6h,
Lyg2, Lyl1, Lypd3, Mafb, Magea3, Maged1, Maml3, Man1c1, Mapk15, Ebf3, Mast4, Mcts2, Mdga1, Mdga2, Meis1, Meis2, Mex3b, Mid2, Mixl1, Mllt3, Mmp15, Mnx1, Mrps33, Msc, Msh2,
Msl3, Msx1, Mylip, N4bp1, Ndrg4, Nefl, Nell1, Nes, Neurog1, Neurog2, Nfatc1, Nfia, Nfib, Nfix, Nhlh2, Nkpd1, Nkx1-2, Nkx2-1, Nkx2-2, Nkx2-3, Nkx2-4, Nkx2-5, Nkx2-6, Nkx3-2, Nkx6-1,
Nkx6-2, Nlgn1, Nog, Nol4, Npas2, Npas3, Npr2, Npr3, Nptx1, Nptxr, Nr2e1, Nr2f1, Nr2f2, Nr4a2, Nr4a3, Nr5a1, Nrn1, Nrp1, Nrp2, Nrxn1, Nt5e, Ntn1, Ntrk2, Nxph1, Nxph4,
Obscn, Olfm2, Olig2, Olig3, Onecut1, Onecut2, Onecut3, Osr1, Osr2, Otp, Otub1, Otx1, Otx2, Oxtr, P4ha2, Pak6, Pax1, Pax2, Pax3, Pax5, Pax6, Pax7, Pax8, Pax9, Pcdh1,
Pcdh10, Pcdh17, Pcdh19, Pcdh7, Pcdh8, Pcdhgb6, Pde10a, Pde3a, Pde3b, Pde4b, Pde6b, Pdgfra, Pfdn4, Pgr, Phf19, Phldb1, Phospho1, Phox2b, Pitx1, Pitx2, Pknox2, Pkp1, Plbd1, Plk5, Plrg1,
Plxna4, Plxnc1, Polr3k, Pou3f1, Pou3f2, Pou3f3, Pou4f2, Pou4f3, Pparg, Ppp1r16b, Ppp1r3g, Ppp2r2c, Prdm12, Prdm13, Prdm16, Prdm6, Prdm8, Prkch, Rax, Prok2, Prox1, Prr15, Prrx1, Prss12, Psd,
Psd2, Ptch1, Ptchd1, Ptger4, Pth1r, Ptprm, Ptprt, Rab20, Rap1gap2, Rasgef1a, Rasgrf1, Rasl10a, Rassf10, Rbm20, Rbm28, Rbpjl, Reln, Rfx4, Rhbdl3, Rhou, Rnf150, Rnf217, Rnf220, Robo3, Rpp21,
Rprml, Rpusd4, Rspo2, Rtn4rl1, Runx1t1, S1pr5, Sall3, Samd14, Samd5, Satl1, Scarf2, Scn4b, Scn5a, Scrt1, Sdk2, Sema5b, Sema6a, Sema6d, Sertad4, Sez6, Sfmbt2, Sfrp1, Sfrp5, Sgcd, Sgcz,
Sgpp2, Sh3gl3, Sh3rf3, Shisa9, Shox2, Shroom1, Sim1, Sim2, Six1, Six2, Slc10a4, Slc16a2, Slc18a3, Slc22a12, Slc24a4, Slc30a3, Slc30a6, Slc32a1, Slc35d3, Slit2, Slitrk3, Smad5, Smad6, Smarca2, Snap91,
Sobp, Sox1, Sox10, Sox14, Sox17, Sox18, Sox21, Sox3, Sox6, Sox7, Sox9, Sp8, Sp9, Speg, Sphk1, Spon1, Sstr1, St8sia2, Stam2, Stox2, Sucla2, Supt3, Svep1, Sync, Syt6,
Tacstd2, Tal1, Tbc1d1, Tbc1d30, Tbr1, Tbx15, Tbx18, Tbx2, Tbx20, Tbx21, Tbx4, Tbx5, Tdrd6, Thrb, Tll1, Tlx1, Tlx2, Tlx3, Tmem125, Tmem132c, Tmem132e, Tmem163, Tmem174, Tmem33, Tnfaip2,
Tnfrsf25, Tnxb, Tox2, Tpm1, Trank1, Trhde, Trio, Tshz3, Twist1, Twist2, Ube2e1, Ube2ql1, Unc45b, Unc5a, Unc5b, Uncx, Ush1g, Vax1, Vax2, Vgll2, Vwa2, Vwa5b2, Vwc2, Wnt1, Wnt10a,
Wnt10b, Wnt11, Wnt2b, Wnt3, Wnt3a, Wnt4, Wnt5a, Wnt6, Wnt7b, Wnt8b, Wt1, Zar1, Zbtb10, Zc3h15, Zfhx3, Zfpm2, Zic1, Zic2, Zic4, Zmiz1, Znrf4, Zwint
